GO term: metanephric glomerular mesangial cell proliferation involved in metanephros development
Species: Mus musculus
Database: Gene Ontology annotations
Description: The multiplication or reproduction of glomerular mesangial cells in the metanephros, resulting in the expansion of the population.
Identifier: GO:0072262
Parent terms: is a glomerular mesangial cell proliferation; is a cell proliferation involved in metanephros development; part of metanephric glomerular mesangium development
Aspect: biological process
Evidence codes: IMP mutant phenotype

Genes annotated directly (2):
- Pdgfb (platelet derived growth factor subunit B): involved in, IMP PMID:9693135
- Pdgfrb (platelet derived growth factor receptor, beta polypeptide): involved in, IMP PMID:9693135
